WP_LEPTIN_INSULIN_SIGNALING_OVERLAP
Homo sapiens, MSigDB 2026.2.Hs, WikiPathways

Leptin insulin signaling overlap

Exact source: WP3935

Members (17):
- LEPR (leptin receptor)
- LEP (leptin)
- INSR (insulin receptor)
- DGKZ (diacylglycerol kinase zeta)
- IRS1 (insulin receptor substrate 1)
- PIK3CG (phosphatidylinositol-4,5-bisphosphate 3-kinase catalytic subunit gamma)
- INS (insulin)
- JAK2 (Janus kinase 2)
- SOCS3 (suppressor of cytokine signaling 3)
- IRS2 (insulin receptor substrate 2)
- PIK3R3 (phosphoinositide-3-kinase regulatory subunit 3)
- AKT1 (AKT serine/threonine kinase 1)
- STAT3 (signal transducer and activator of transcription 3)
- PDPK1 (3-phosphoinositide dependent protein kinase 1)
- SOCS1 (suppressor of cytokine signaling 1)
- IRS4 (insulin receptor substrate 4)
- SOCS2 (suppressor of cytokine signaling 2)
